# KEGG_GLYCOSAMINOGLYCAN_DEGRADATION

Organism: Homo sapiens
Source: MSigDB 2026.2.Hs, KEGG legacy pathways

Glycosaminoglycan degradation

Members (21):
GLB1, HYAL2, HGSNAT, GUSB, HPSE, IDS, HYAL3, HS3ST3A1, HEXA, HS3ST3B1, IDUA, HYAL1, GNS, HEXB, SPAM1, HPSE2, NAGLU, GALNS, SGSH, ARSB, HYAL4

Exact source: hsa00531
